Disease: Childhood Gastrointestinal Stromal Tumor
Species: Homo sapiens
Database: DisGeNET, all sources
UMLS: C4086159
Class: Neoplastic Process

Score below 0.1, mostly text-mined (11):
- KIT (KIT proto-oncogene, receptor tyrosine kinase)
- PDGFRA (platelet derived growth factor receptor alpha)
- PIK3CA (phosphatidylinositol-4,5-bisphosphate 3-kinase catalytic subunit alpha)
- PIK3CB (phosphatidylinositol-4,5-bisphosphate 3-kinase catalytic subunit beta)
- PIK3CD (phosphatidylinositol-4,5-bisphosphate 3-kinase catalytic subunit delta)
- PIK3CG (phosphatidylinositol-4,5-bisphosphate 3-kinase catalytic subunit gamma)
- PTEN (phosphatase and tensin homolog)
- TERT (telomerase reverse transcriptase)
- MIR22 (microRNA 22)
- HOTAIR (HOX transcript antisense RNA)
- MIR374B (microRNA 374b)
